self proteolysis
Homo sapiens, Harmonizome dataset GO Biological Process Annotations 2025

The hydrolysis of proteins into smaller polypeptides and/or amino acids by cleavage of their own peptide bonds. (Gene Ontology, GO_0097264)

Link: http://amigo.geneontology.org/amigo/term/GO:0097264
Set type: biological process
Association: gene-biological process associations from curated gene annotations
Measurement: association by literature curation

Genes (11):
ADGRV1 CAPN1 CAPN3 CAPN7 CARD8 CASP8 DHH IHH NLRP1 SHH TMPRSS6
